Organism: Homo sapiens
Source: DisGeNET, curated associations
Class: Neoplastic Process

Associated genes (25):
- BRAF (B-Raf proto-oncogene, serine/threonine kinase): score 0.33; CTD; 1 papers
- ACVR1 (activin A receptor type 1): score 0.30; CTD; 1 papers
- AR (androgen receptor): score 0.30; CTD; 1 papers
- ESR1 (estrogen receptor 1): score 0.30; CTD; 1 papers
- ESR2 (estrogen receptor 2): score 0.30; CTD; 1 papers
- FGFR1 (fibroblast growth factor receptor 1): score 0.30; CTD; 1 papers
- HGF (hepatocyte growth factor): score 0.30; CTD; 1 papers
- HIF1A (hypoxia inducible factor 1 subunit alpha): score 0.30; CTD; 1 papers
- KRAS (KRas proto-oncogene, GTPase): score 0.30; CTD; 1 papers
- MET (MET proto-oncogene, receptor tyrosine kinase): score 0.30; CTD; 1 papers
- MMP3 (matrix metallopeptidase 3): score 0.30; CTD; 1 papers
- MMP9 (matrix metallopeptidase 9): score 0.30; CTD; 1 papers
- NF1 (neurofibromin 1): score 0.30; CTD; 2 papers
- NOTCH1 (notch receptor 1): score 0.30; CTD; 1 papers
- NOTCH2 (notch receptor 2): score 0.30; CTD; 1 papers
- NTRK2 (neurotrophic receptor tyrosine kinase 2): score 0.30; CTD; 1 papers
- PTPN11 (protein tyrosine phosphatase non-receptor type 11): score 0.30; CTD; 1 papers
- NCOA3 (nuclear receptor coactivator 3): score 0.30; CTD; 1 papers
- LATS1 (large tumor suppressor kinase 1): score 0.30; CTD; 1 papers
- NDRG1 (N-myc downstream regulated 1): score 0.30; CTD; 1 papers
- DLL3 (delta like canonical Notch ligand 3): score 0.30; CTD; 1 papers
- HEY1 (hes related family bHLH transcription factor with YRPW motif 1): score 0.30; CTD; 1 papers
- HEY2 (hes related family bHLH transcription factor with YRPW motif 2): score 0.30; CTD; 1 papers
- LATS2 (large tumor suppressor kinase 2): score 0.30; CTD; 1 papers
- KIAA1549 (KIAA1549): score 0.30; CTD; 1 papers

Disease: Diffuse Astrocytoma
UMLS: C0280785
